Organism: Homo sapiens
Source: Rat Genome Database disease ontology annotations
Evidence codes: IAGP association of genotype and phenotype

Genes annotated directly (2):
- FDXR (ferredoxin reductase): IAGP from ClinVar; IAGP from OMIM; IAGP from ClinVar PMID:25741868
- THAP1 (THAP domain containing 1): IAGP from ClinVar PMID:25741868

Disease: multiple mitochondrial dysfunctions syndrome 9B
A multiple mitochondrial dysfunctions syndrome characterized by optic atrophy and/or auditory neuropathy variably associated with developmental delay or regression, global hypotonia, pyramidal and cerebellar signs, and seizures that has material basis in homozygous or compound heterozygous mutation in the FDXR gene on chromosome 17q25.
Identifier: DOID:0070736
Synonyms: FDXR-RELATED OPTIC ATROPHY MITOCHONDRIAL DYSFUNCTION SYNDROME; MMDS9B
Parent terms: is a autosomal recessive disease; is a multiple mitochondrial dysfunctions syndrome
